GO term: positive regulation of autophagy in response to ER overload
Species: Rattus norvegicus
Database: Gene Ontology annotations
Description: The process in which the accumulation of misfolded proteins in the endoplasmic reticulum triggers a response that positively regulates autophagy.
Identifier: GO:0034263
Synonyms: autophagy in response to endoplasmic reticulum overload; autophagy in response to ER stress
Parent terms: is a ER overload response; is a positive regulation of autophagy
Aspect: biological process
Evidence codes: IMP mutant phenotype

Genes annotated directly (3):
- Bcl2l11 (Bcl2-like 11): involved in, IMP PMID:25772147
- Bid (BH3 interacting domain death agonist): involved in, IMP PMID:25772147
- Ddit3 (DNA-damage inducible transcript 3): involved in, IMP PMID:25772147
